Organism: Rattus norvegicus
Source: Rat Genome Database disease ontology annotations
Evidence codes: ISO sequence orthology; ISS sequence or structural similarity

Genes annotated directly (27):
- Adarb1 (adenosine deaminase, RNA-specific, B1): ISO from ClinVar PMID:25741868
- Asxl2 (ASXL transcriptional regulator 2): ISO from ClinVar PMID:25741868
- Asxl3 (ASXL transcriptional regulator 3): ISO from ClinVar PMID:25741868
- Auts2 (activator of transcription and developmental regulator AUTS2): ISO from ClinVar PMID:25741868
- Baz1b (bromodomain adjacent to zinc finger domain, 1B): ISO from ClinVar PMID:25741868
- Bptf (bromodomain PHD finger transcription factor): ISO from ClinVar PMID:25741868
- Brd4 (bromodomain containing 4): ISO from ClinVar PMID:25741868
- Brpf1 (bromodomain and PHD finger containing, 1): ISS from MouseDO
- Ccdc82 (coiled-coil domain containing 82): ISO from ClinVar PMID:25741868
- Cdk13 (cyclin-dependent kinase 13): ISO from ClinVar PMID:25741868
- Ddb1 (damage-specific DNA binding protein 1): ISO from ClinVar PMID:25741868
- H1f4 (H1.4 linker histone, cluster member): ISO from ClinVar PMID:25741868
- Hdac9 (histone deacetylase 9): ISO from ClinVar PMID:25741868
- Kif1a (kinesin family member 1A): ISO from ClinVar PMID:25265257
- Kif21b (kinesin family member 21B): ISO from ClinVar PMID:25741868
- Kmt2c (lysine methyltransferase 2C): ISO from ClinVar PMID:25741868
- Med12 (mediator complex subunit 12): ISO from ClinVar PMID:25741868
- Meis2 (Meis homeobox 2): ISO from ClinVar PMID:24678003
- Naa15 (N(alpha)-acetyltransferase 15, NatA auxiliary subunit): ISO from ClinVar PMID:25741868
- Nsd2 (nuclear receptor binding SET domain protein 2): ISO from ClinVar PMID:25741868
- Ophn1 (oligophrenin 1): ISS from MouseDO
- Pigl (phosphatidylinositol glycan anchor biosynthesis, class L): ISO from ClinVar PMID:11438011
- Rai1 (retinoic acid induced 1): ISO from ClinVar PMID:25741868
- Ssbp3 (single stranded DNA binding protein 3): ISO from ClinVar PMID:25741868
- Syt1 (synaptotagmin 1): ISO from ClinVar PMID:25741868
- Tlk2 (tousled-like kinase 2): ISO from ClinVar PMID:25741868
- Trio (trio Rho guanine nucleotide exchange factor): ISO from ClinVar PMID:25741868

Genes annotated directly: ISO from ClinVar (5):
- Fhip2a (FHF complex subunit HOOK interacting protein 2A)
- Kat6a (lysine acetyltransferase 6A)
- Kdm3b (lysine demethylase 3B)
- Pth2r (parathyroid hormone 2 receptor)
- Wdfy3 (WD repeat and FYVE domain containing 3)

Further genes annotated to more specific terms (92):
Acaca Aff2 Anapc7 Ap1s2 Arhgap35 Arhgap5 Arhgef2 Arx Atp6ap2 Atrx Camta1 Cask Cdkl5 Clcn4 Clic2 Cnksr2 Cstf2 Ctcf Cul4b Ddx3x Dhcr24 Dhdds Dhtkd1 Dnmt3a Eif2s3
Fam50a Fgd1 Fgf13 Fgfr1 Foxp1 Fryl Gabbr2 Glra2 Gria3 Hdac8 Hivep2 Hnrnph2 Hs6st2 Hsd17b10 Huwe1 Igbp1 Igsf10 Iqsec2 Kdm5c Klb Las1l Mast1 Mecp2 Med13l Msl3
Mtss2 Nkap Nono Nphp1 Nr2f1 Nrxn1 Pcgf2 Phf6 Phf8 Pitx2 Pola1 Pqbp1 Prps1 Ptchd1 Rab3gap1 Rab3gap2 Rbmx Rlim Rmnd1 Rpl10 Satb2 Scaf4 Shroom4 Ski Slc9a6
Slc9a7 Smarce1 Sms Sptan1 Stag2 Taf1 Thoc2 Tubb3 Ube2a Ube3b Upf3b Usp9x Wnk3 Zc4h2 Zdhhc9 Zfx Zmym3

Disease: syndromic intellectual disability
An intellectual disability that is characterized by the presence of associated medical and behavioral sign and symptoms.
Identifier: DOID:0050888
Parent terms: is a intellectual disability
Child terms with annotated genes: syndromic X-linked intellectual disability (68); Pan-Chung-Bellen syndrome (1); Fliedner-Zweier syndrome (1); desmosterolosis (1); Ferguson-Bonni neurodevelopmental syndrome (1); impaired intellectual development and distinctive facial features with or without cardiac defects (2); neurodevelopmental disorder with midbrain and hindbrain malformations (1); developmental delay and seizures with or without movement abnormalities (2); intellectual developmental disorder with ocular anomalies and distinctive facial features (1); intellectual disability-severe speech delay-mild dysmorphism syndrome (1); Pitt-Hopkins-like syndrome 2 (1); mega-corpus-callosum syndrome with cerebellar hypoplasia and cortical malformations (1); Kaufman oculocerebrofacial syndrome (1); Bosch-Boonstra-Schaaf optic atrophy syndrome (1); Tatton-Brown-Rahman syndrome (2); Turnpenny-Fry Syndrome (1); Martsolf Syndrome (8); Neurodevelopmental Disorder with Poor Language and Loss of Hand Skills (1)
